Phenotype: Prominent superficial veins
Species: Homo sapiens
Database: Human Phenotype Ontology gene annotations
Description: A condition in which superficial veins (i.e., veins just under the skin) are more conspicuous or noticeable than normal.
Identifier: HP:0001015
Synonyms: Marked subcutaneous veins; Prominent veins
Parent terms: is a Abnormal venous morphology; is a Prominent superficial blood vessels
Child terms with annotated genes: Prominent scalp veins (3); Prominent veins on trunk (5); Dilated superficial abdominal veins (4)

Genes with this phenotype in their diseases (20):
- ZMPSTE24 (zinc metallopeptidase STE24): mandibuloacral dysplasia with type B lipodystrophy (OMIM:608612, 1/1)
- ATP6V1E1 (ATPase H+ transporting V1 subunit E1): autosomal recessive cutis laxa type 2C (OMIM:617402, 2/2)
- LMNA (lamin A/C): familial partial lipodystrophy, Dunnigan type (OMIM:151660, 10/12); Atypical Werner syndrome (ORPHA:79474, very frequent)
- FLT4 (fms related receptor tyrosine kinase 4): lymphatic malformation 1 (OMIM:153100, 16/71)
- PPARG (peroxisome proliferator activated receptor gamma): PPARG-related familial partial lipodystrophy (OMIM:604367)
- G6PC3 (glucose-6-phosphatase catalytic subunit 3): autosomal recessive severe congenital neutropenia due to G6PC3 deficiency (OMIM:612541, 9/12)
- NOTCH3 (notch receptor 3): familial partial lipodystrophy type 1 (OMIM:608600)
- AEBP1 (AE binding protein 1): Ehlers-Danlos syndrome, classic-like, 2 (OMIM:618000, 2/2)
- BANF1 (barrier to autointegration nuclear assembly factor 1): Nestor-Guillermo progeria syndrome (OMIM:614008, 1/2)
- PIK3R1 (phosphoinositide-3-kinase regulatory subunit 1): SHORT syndrome (OMIM:269880, 5/7)
- PYCR1 (pyrroline-5-carboxylate reductase 1): autosomal recessive cutis laxa type 2B (OMIM:612940, 5/5); PYCR1-related de Barsy syndrome (OMIM:614438, 1/1)
- PPP1R15B (protein phosphatase 1 regulatory subunit 15B): microcephaly, short stature, and impaired glucose metabolism 2 (OMIM:616817, occasional)
- SLC39A13 (solute carrier family 39 member 13): Ehlers-Danlos syndrome, spondylodysplastic type, 3 (OMIM:612350)
- C1S (complement C1s): Ehlers-Danlos syndrome, periodontal type 2 (OMIM:617174, 14/42)
- VEGFC (vascular endothelial growth factor C): lymphatic malformation 4 (OMIM:615907, 4/7)
- COG4 (component of oligomeric golgi complex 4): microcephalic osteodysplastic dysplasia, Saul-Wilson type (OMIM:618150, 14/14)
- PDGFRB (platelet derived growth factor receptor beta): acroosteolysis-keloid-like lesions-premature aging syndrome (OMIM:601812, 1/4)
- SLC25A24 (solute carrier family 25 member 24): Fontaine progeroid syndrome (OMIM:612289, 4/4)
- LEMD2 (LEM domain nuclear envelope protein 2): Marbach-Rustad progeroid syndrome (OMIM:619322, 2/2)
- C1R (complement C1r): Ehlers-Danlos syndrome, periodontal type 1 (OMIM:130080, 9/20)

Further genes annotated to more specific terms (9):
- ANTXR1 (ANTXR cell adhesion molecule 1)
- ATP6V0A2 (ATPase H+ transporting V0 subunit a2)
- ATP6V1A (ATPase H+ transporting V1 subunit A)
- GPR35 (G protein-coupled receptor 35)
- MST1 (macrophage stimulating 1)
- POLR3A (RNA polymerase III subunit A)
- PTDSS1 (phosphatidylserine synthase 1)
- SEMA4D (semaphorin 4D)
- TCF4 (transcription factor 4)
